microRNA set: 15978578
Species: Homo sapiens
Database: miEAA, miRBase Pubmed precursor

microRNAs (33):
hsa-mir-106b, hsa-mir-122, hsa-mir-125b-1, hsa-mir-125b-2, hsa-mir-145, hsa-mir-148a, hsa-mir-151a, hsa-mir-17, hsa-mir-18a, hsa-mir-199a-1, hsa-mir-199a-2, hsa-mir-19b-1, hsa-mir-19b-2, hsa-mir-20a, hsa-mir-21, hsa-mir-22, hsa-mir-24-1, hsa-mir-24-2, hsa-mir-26a-1, hsa-mir-26a-2, hsa-mir-30c-1, hsa-mir-30c-2, hsa-mir-345, hsa-mir-410, hsa-mir-483,
hsa-mir-484, hsa-mir-485, hsa-mir-486-1, hsa-mir-487a, hsa-mir-92a-1, hsa-mir-92a-2, hsa-mir-93, hsa-mir-99b
